# hormone binding

Organism: Candida tropicalis MYA-3404
Source: Gene Ontology annotations
Aspect: molecular function
Evidence codes: IEA electronic annotation

Binding to an hormone, a naturally occurring substance secreted by specialized cells that affect the metabolism or behavior of cells possessing functional receptors for the hormone. Hormones may be produced by the same, or different, cell as express the receptor.

Genes annotated directly (1):
- EBP1 (Ebp1p): enables, IEA

Further genes annotated to more specific terms (1):
CTRG_02606

Identifier: GO:0042562
Parent terms: is a binding
Child terms with annotated genes: steroid hormone binding (1)
